chromosomal region
Homo sapiens, Harmonizome dataset COMPARTMENTS Curated Protein Localization Evidence Scores

Any subdivision of a chromosome along its length. (Gene Ontology, GO_0098687)

Set type: cellular component
Association: protein-cellular component associations by integrating evidence from manual literature curation
Measurement: association by literature curation

Genes (208):
AURKB TINF2 PINX1 CENPA NDC80 PLK1 CENPC CCNB1 TNKS SGO1 CENPE INCENP BUB1B BUB1 BIRC5 NUP43 SIRT6 NUP85 KNL1 STRA13 TP53BP1 ZNF207 CHAMP1 NSL1 ZWINT
SEH1L CSNK1A1 PMF1 KNSTRN CENPO CENPM SPAG5 CENPK CENPH CENPF CENPW CENPV CENPU TPR ITGB3BP CENPN NUF2 NUP133 ERCC6L MIS12 MAD1L1 KIF2C STN1 CLASP2 CENPT
NTRK1 NUP37 DSN1 MAD2L1 PPP1CC KNTC1 SPC25 SPC24 DYNLT3 NDE1 HJURP SPDL1 NUP107 ZW10 SKA2 SKA3 SKA1 NDEL1 MAD2L1P1 CTC1 LRWD1 ERCC1 ERCC4 CENPS CBX1
AHCTF1 CNOT12 SS18L1 RAD50 TERF2 POT1 RCC2 TERF1 TERF2IP CBX3 ACD KMT5C NBN XRCC6 ZSCAN4 XRCC5 PIF1 PURA TERT CDCA8 KMT5B TNKS2 REC8 CBX5 SUV39H1
PPP2R1A CENPB PPP2R5C PPP2R5A CLIP1 NSMCE2 MTBP MIS18BP1 ZWILCH SGO2 SMC5 SMC6 TEP1 SMC1A DAXX SMC3 DCLRE1B SALL1 PPP1R12A DCTN1 AURKC NOAZFP OIP5 RAD21 DYNLL1
CTCF NEK2 BUB3 DYNC1LI1 DSCC1 ATRX APC RAD51D RIF1 PSEN2 CENPI PAFAH1B1 DAPK3 XPO1 CLASP1 STAG1 DCTN2 DYNC1I1 STAG2 PSEN1 PTGES3 SUMO3 PDS5B SUGT1 HELLS
MBD5 PDS5A CREBBP NCAPD3 ESCO2 MBD6 CDCA5 TERB1 WAPL ORC2 TEX14 SUN2 MACROH2A1 KASH5 CEBPB KIF22 RNF8 KIF2B CENPP BOD1 NGDN PPP2CA MIS18A DCTN5 DCTN6
CENPQ SMG6 CENPL DCTN3 NUDCD2 NSMCE3 SMC1B DHX36 TELO2 STAG3 NSMCE1 SUV39H2 SEPTIN7 NSMCE4A PPP2CB SEPTIN6 SEPTIN2 RANGAP1 WDHD1 DNMT3B KAT2B IKZF1 DNMT3A SPO11 MKI67
KAT8 CDK2 DMC1 PBRM1 SIN3A SCMH1 DNMT1 BAZ1B
